INF2 human tf ARCHS4 coexpression
Homo sapiens, Enrichr library ARCHS4 TFs Coexp

Set type: genes whose expression correlates most with the named gene across public RNA-seq samples
Resource: http://amp.pharm.mssm.edu/archs4

Genes (299):
ABCC3, ABCD1, ABL1, ABLIM3, ACADVL, ACTN1, ACTN4, ADAM15, AGPAT3, AGRN, AKT1, AKT1S1, ANAPC2, ANKRD52, ANXA11, AP1B1, APH1A, ARFGAP1, ARHGAP23, ARHGDIA, ARHGEF11, ARHGEF16, ARHGEF17, ATN1, ATP13A1,
ATP1A1, ATXN2L, ATXN7L3, BAG6, BCAR1, BCL9L, BLTP2, BMP1, BOK, BOP1, BSG, BTBD2, CANT1, CAPN1, CAPN15, CAPN2, CAPNS1, CARM1, CAVIN1, CD151, CD81, CDC42BPB, CDC42EP1, CENPB, CEP170B,
CERS2, CHMP4B, CHPF, CIC, CLCN7, CLPTM1, CLTB, CLUH, CNOT12, COL18A1, CORO1B, CPSF1, CRTAP, CSRP1, DAB2IP, DAPK3, DLST, DNAJC5, DNM2, DPP7, DUS1L, DVL1, ECE1, EHD2, EIF4G1,
ELMO3, EML3, EPHA2, EPN1, EPS8L2, ERF, ERGIC1, ESRRA, FASTK, FBXL19, FBXW5, FGFRL1, FLII, FLNA, FLNB, FURIN, FZR1, GAA, GAK, GALNT2, GANAB, GAS2L1, GBF1, GCN1, GIPC1,
GIT1, GNA11, GNB2, GRINA, HDLBP, HNRNPUL1, HNRNPUL2-BSCL2, INO80E, INPPL1, INTS1, IRAK1, ITGA3, ITGB5, ITPK1, ITPR3, KDM5C, KIAA2013, KIF1C, KIFC2, KIFC3, KLF16, LAMA5, LAMB2, LAMP1, LASP1,
LENG8, LGALS3BP, LMF2, LMNA, LRFN4, LRP1, LRP10, LRP5, LTBP3, LZTS2, MAFK, MAN1B1, MAP2K2, MAP3K11, MAP3K6, MAP7D1, MAPK8IP3, MAPKAPK2, MED15, MGAT1, MGLL, MICALL2, MINK1, MOGS, MPRIP,
MROH1, MST1R, MVP, MXD4, MYH14, MYH9, MYO1C, MYO9B, MYOF, NACC1, NACC2, NBL1, NCOR2, NDST1, NECTIN2, NELFB, NEURL4, NFE2L1, NHERF2, NHSL3, NIBAN2, NUCB1, NUMA1, OGDH, OGFR,
P4HB, PC, PCNX3, PDXK, PFKL, PGAP6, PIEZO1, PIP5K1C, PKD1, PKD1P1, PKM, PKN1, PKP3, PLCB3, PLCD3, PLEC, PLEKHM2, PLOD3, PLXNA1, PLXNB2, PLXND1, PNPLA2, PNPLA6, PPARD, PPP1R12C,
PPP1R9B, PPP6R1, PRKCSH, PRR12, PRRC2A, PSMD3, PTBP1, PTPA, PTPN23, PXN, PYGB, RAB1B, RAB35, RAB5C, RABL6, RAI1, RETSAT, REXO1, RHBDF1, RHOC, RIPOR1, RP11-958N24.1, RPS6KA4, RRAS, RRBP1,
RTEL1-TNFRSF6B, RUSF1, SACK1H, SART1, SBF1, SBNO2, SCAF1, SCRIB, SCYL1, SDF4, SEC16A, SEC61A1, SELENON, SENP3, SEPTIN9, SERINC2, SH3BP5L, SH3GLB2, SIN3B, SKI, SLC27A4, SLC2A4RG, SLC38A10, SLC39A7, SLC4A2,
SLC52A2, SMG5, SMTN, SNRNP70, SNX33, SORBS3, SREBF1, SSH3, STRN4, SUPT6H, SYDE1, SYMPK, SZRD1, TAOK2, TBC1D9B, TFE3, TLN1, TMEM184B, TMEM214, TMEM250, TMEM259, TMEM63B, TNRC18, TNS2, TNS3,
TOR4A, TPCN1, TPD52L2, TPRN, TRAF7, TRIM8, TSPAN4, U2AF2, ULK1, UPF1, USF2, WDR1, WDR81, WIZ, XAB2, YKT6, ZBTB7B, ZC3H7B, ZDHHC5, ZDHHC8, ZMIZ2, ZNF316, ZNF598, ZNF865
